camera-type eye morphogenesis
Macaca mulatta, Gene Ontology annotations

The process in which the anatomical structures of the eye are generated and organized. The camera-type eye is an organ of sight that receives light through an aperture and focuses it through a lens, projecting it on a photoreceptor field.

Identifier: GO:0048593
Synonyms: camera-style eye morphogenesis
Parent terms: is a eye morphogenesis; part of camera-type eye development
Child terms with annotated genes: lens morphogenesis in camera-type eye (9); embryonic camera-type eye morphogenesis (12); retina morphogenesis in camera-type eye (29); iris morphogenesis (5); ciliary body morphogenesis (1)
Aspect: biological process
Evidence codes: IBA biological aspect of ancestor; IEA electronic annotation

Genes annotated directly (5):
- IFT122 (intraflagellar transport 122): involved in, IEA
- SOX11 (SRY-box transcription factor 11): involved in, IBA
- C11H12orf57 (chromosome 11 C12orf57 homolog): involved in, IEA
- SOX4 (SRY-box transcription factor 4): involved in, IBA
- TENM3 (teneurin transmembrane protein 3): involved in, IEA

Further genes annotated to more specific terms (44):
ATF4, ATP8A2, CALB1, CRB1, CRB2, DLL1, EPHA2, FOXE3, FOXF2, FOXN4, FZD5, HIPK1, HIPK2, KDM2B, LCTL, LHX1, LOC696443, LRP5, MEGF11, NRL, PAX6, PHACTR4, PITX2, PROM1, PROX1,
PROX2, PTF1A, PTPRM, RBP4, RDH13, RORB, RS1, SAMD7, SDK2, SIX3, SOX9, STRA6, TBX2, TDRD7, TFAP2B, TH, THY1, TSPAN12, ZHX2
